# venous blood vessel development

Organism: Homo sapiens
Source: Gene Ontology annotations
Aspect: biological process
Evidence codes: IEA electronic annotation; IMP mutant phenotype; ISS sequence or structural similarity

The progression of the venous blood vessel over time from its initial formation to the mature structure. Venous blood vessels carry blood back to the heart after the capillary bed.

Genes annotated directly (5):
- APLNR (apelin receptor): involved in, ISS (occurs in anterior cardinal vein); IEA
- BMPR2 (bone morphogenetic protein receptor type 2): involved in, ISS (happens during retina vasculature development in camera-type eye); IEA
- ACVRL1 (activin A receptor like type 1): involved in, ISS (happens during retina vasculature development in camera-type eye); IEA
- ACVR2B (activin A receptor type 2B): involved in, ISS (happens during retina vasculature development in camera-type eye); IEA
- FOXF1 (forkhead box F1): involved in, IMP PMID:19500772

Further genes annotated to more specific terms (8):
CCBE1, CHRD, ENG, NOTCH1, PROX1, SEMA3C, TBX20, VEGFA

Identifier: GO:0060841
Parent terms: is a blood vessel development
Child terms with annotated genes: pulmonary myocardium development (1); venous blood vessel morphogenesis (7)
